Organism: Sus scrofa
Source: Gene Ontology annotations
Aspect: cellular component
Evidence codes: IBA biological aspect of ancestor; IEA electronic annotation

Genes annotated directly (1):
- DYDC1 (DPY30 domain containing 1): part of, IBA

Genes annotated directly: part of, IEA (7):
- RSPH6A
- RSPH4A
- DNAJB13 (DnaJ heat shock protein family (Hsp40) member B13)
- RSPH9
- NME5 (NME/NM23 family member 5)
- IQUB (IQ motif and ubiquitin domain containing)
- CFAP119 (cilia and flagella associated protein 119)

GO term: radial spoke
Protein complex that links the outer microtubule doublet of a 9+2 type ciliary or flagellar axoneme with the sheath that surrounds the central pair of microtubules. Composed of a stalk that attaches to each doublet microtubule and a globular structure (spoke head) that projects toward the central pair of microtubules.
Identifier: GO:0001534
Parent terms: is a protein-containing complex; part of axoneme
Child terms with annotated genes: radial spoke head (2); radial spoke 1 (1); radial spoke 3 (1)
